Organism: Homo sapiens
Source: miEAA, GO Annotations indirect mature

microRNAs (126):
hsa-miR-7-2-3p, hsa-miR-200b-3p, hsa-miR-942-3p, hsa-miR-145-5p, hsa-miR-451b, hsa-miR-101-3p, hsa-miR-374b-5p, hsa-miR-335-5p, hsa-miR-504-5p, hsa-miR-1-5p, hsa-miR-4735-5p, hsa-miR-6870-3p, hsa-miR-205-5p, hsa-miR-6875-5p, hsa-miR-429, hsa-miR-15b-5p, hsa-miR-15a-5p, hsa-miR-3163, hsa-miR-4483, hsa-miR-320a-3p, hsa-miR-362-3p, hsa-miR-93-5p, hsa-miR-369-3p, hsa-miR-373-3p, hsa-miR-95-5p,
hsa-miR-206, hsa-miR-29c-3p, hsa-miR-495-3p, hsa-miR-568, hsa-miR-372-3p, hsa-miR-8485, hsa-miR-3126-5p, hsa-miR-6793-5p, hsa-miR-5692b, hsa-miR-5682, hsa-miR-126-3p, hsa-miR-29b-3p, hsa-miR-185-5p, hsa-miR-34a-5p, hsa-miR-4263, hsa-miR-134-5p, hsa-miR-603, hsa-miR-423-3p, hsa-miR-203a-3p, hsa-miR-5692c, hsa-miR-1293, hsa-miR-6769b-5p, hsa-miR-4497, hsa-miR-34b-3p, hsa-miR-140-5p,
hsa-miR-576-5p, hsa-miR-296-5p, hsa-miR-126-5p, hsa-miR-1252-3p, hsa-miR-567, hsa-miR-150-5p, hsa-miR-6873-5p, hsa-miR-374a-5p, hsa-miR-6871-3p, hsa-miR-106a-5p, hsa-miR-125a-5p, hsa-miR-329-3p, hsa-miR-497-5p, hsa-miR-6769a-5p, hsa-miR-3924, hsa-miR-21-5p, hsa-miR-302d-3p, hsa-miR-29a-3p, hsa-miR-3941, hsa-miR-125a-3p, hsa-miR-106b-5p, hsa-miR-3662, hsa-miR-363-5p, hsa-miR-383-5p, hsa-miR-660-3p,
hsa-miR-4524b-5p, hsa-miR-6745, hsa-miR-646, hsa-miR-3646, hsa-miR-6748-5p, hsa-miR-410-3p, hsa-miR-330-3p, hsa-miR-299-3p, hsa-miR-424-5p, hsa-miR-101-5p, hsa-miR-6756-5p, hsa-miR-503-5p, hsa-miR-297, hsa-miR-5688, hsa-miR-520g-3p, hsa-miR-199a-5p, hsa-miR-20b-5p, hsa-miR-718, hsa-miR-378a-3p, hsa-miR-374b-3p, hsa-miR-199a-3p, hsa-miR-6838-5p, hsa-miR-181a-5p, hsa-miR-6759-5p, hsa-miR-4719,
hsa-miR-205-3p, hsa-miR-9-5p, hsa-miR-361-5p, hsa-miR-141-5p, hsa-miR-670-5p, hsa-miR-16-5p, hsa-miR-133a-3p, hsa-miR-1277-5p, hsa-miR-520h, hsa-miR-107, hsa-miR-6766-5p, hsa-miR-147a, hsa-miR-195-5p, hsa-miR-20a-5p, hsa-miR-5694, hsa-miR-1-3p, hsa-miR-598-5p, hsa-miR-5692a, hsa-miR-17-5p, hsa-miR-4789-5p, hsa-miR-200c-3p, hsa-miR-7-1-3p, hsa-miR-16-1-3p, hsa-miR-4524a-5p, hsa-miR-5193,
hsa-miR-186-5p

microRNA set: positive regulation of protein kinase D signaling (GO:1903572)
